positive regulation of protein localization to chromosome, telomeric region
Rattus norvegicus, Gene Ontology annotations

Any process that activates or increases the frequency, rate or extent of protein localization to chromosome, telomeric region.

Identifier: GO:1904816
Synonyms: positive regulation of protein localisation to chromosome, telomeric region; positive regulation of protein localization to telomere; up regulation of protein localisation to chromosome, telomeric region; up regulation of protein localization to chromosome, telomeric region; up regulation of protein localization to telomere; up-regulation of protein localisation to chromosome, telomeric region
Parent terms: is a positive regulation of protein localization; is a regulation of protein localization to chromosome, telomeric region
Regulates: positively regulates protein localization to chromosome, telomeric region
Aspect: biological process
Evidence codes: IEA electronic annotation; ISO sequence orthology

Genes annotated directly (3):
- Gnl3 (G protein nucleolar 3): involved in, IEA; ISO
- Gnl3l (G protein nucleolar 3 like): involved in, IEA; ISO
- Pml (PML nuclear body scaffold): involved in, ISO
